MASP2
Homo sapiens, Harmonizome dataset Pathway Commons Protein-Protein Interactions

mannan-binding lectin serine peptidase 2. The Ra-reactive factor (RARF) is a complement-dependent bactericidal factor that binds to the Ra and R2 polysaccharides expressed by certain enterobacteria. Alternate splicing of this gene results in two transcript variants encoding two RARF components that are involved in the mannan-binding lectin pathway of complement activation. The longer isoform is cleaved into two chains which form a heterodimer linked by a disulfide bond. The encoded proteins are members of the trypsin family of peptidases. [provided by RefSeq, Jul 2008] (NCBI Entrez Gene Database, 10747)

Link: http://www.ncbi.nlm.nih.gov/gene/10747
Set type: interacting protein
Association: protein-protein associations from low-throughput or high-throughput protein-protein interaction data
Measurement: association by data aggregation

Genes (24):
- C2 (complement C2)
- C4A (complement C4A (Chido/Rodgers blood group))
- C4B (complement C4B (Chido/Rodgers blood group))
- CACNA1C (calcium voltage-gated channel subunit alpha1 C)
- CACNA1D (calcium voltage-gated channel subunit alpha1 D)
- CACNA2D2 (calcium voltage-gated channel auxiliary subunit alpha2delta 2)
- CACNB2 (calcium voltage-gated channel auxiliary subunit beta 2)
- CACNB3 (calcium voltage-gated channel auxiliary subunit beta 3)
- FCN1 (ficolin 1)
- FCN2 (ficolin 2)
- FCN3 (ficolin 3)
- GNAI1 (G protein subunit alpha i1)
- GNAI2 (G protein subunit alpha i2)
- MASP1 (MBL associated serine protease 1)
- MBL2 (mannose binding lectin 2)
- SERPING1 (serpin family G member 1)
- SLC24A1 (solute carrier family 24 member 1)
- SLC24A2 (solute carrier family 24 member 2)
- SLC24A3 (solute carrier family 24 member 3)
- SLC24A4 (solute carrier family 24 member 4)
- SLC24A5 (solute carrier family 24 member 5)
- SLC8A1 (solute carrier family 8 member A1)
- SLC8A2 (solute carrier family 8 member A2)
- SLC8A3 (solute carrier family 8 member A3)
